# Androgen biosynthesis

Organism: Homo sapiens
Source: Harmonizome dataset Reactome Pathways 2024
Set type: pathway
Association: protein-pathway associations from curated pathways
Measurement: association by literature curation

Genes (11):
CGA, CYP17A1, HSD17B12, HSD17B3, HSD3B1, HSD3B2, LHB, POMC, SRD5A1, SRD5A2, SRD5A3

Link: https://reactome.org/PathwayBrowser/#/R-HSA-193048
